# RP11-34A14.3

Organism: Homo sapiens
Source: miEAA, NPInter mature

microRNAs (1):
hsa-miR-106a-3p
